Organism: Homo sapiens
Source: DoRothEA, low-confidence levels D and E
Confidence scale: A (highest, curated) to E (lowest, predicted from motifs or co-expression)

Confidence E, positive mode of regulation (1102):
A2M, A4GALT, AASDH, ABCB9, ABCC1, ABCC9, ABL1, ABLIM1, ABR, ABRAXAS1, ACOT9, ACSS1, ACSS3, ACTA2, ACTN1, ACVRL1, ADA, ADAM10, ADAM33, ADAMTS10, ADAMTS2, ADAMTSL4, ADAMTSL5, ADCY2, ADCY3,
ADCY5, ADD1, ADD2, ADD3, ADGRA2, ADGRD1, ADGRE5, ADGRG7, ADGRL1, ADPRM, ADRA2C, ADSL, AEBP1, AFAP1, AFAP1L1, AGPAT4, AGT, AGTRAP, AKNA, AKNAD1, AKT3, ALDH1A3, ALMS1, AMPH, ANAPC16,
ANGPT1, ANGPTL2, ANK2, ANKRD13A, ANKRD13B, ANKRD55, ANKRD61, ANKS3, ANPEP, ANTXR2, ANTXRL, ANXA6, AOX1, AP1M1, AP2A1, AP2A2, AP2M1, APBB1, APOL3, ARCN1, ARF3, ARFGAP2, ARHGAP6, ARHGAP8, ARHGDIB,
ARHGEF10, ARHGEF17, ARHGEF19, ARHGEF25, ARHGEF3, ARMC9, ARPC1B, ATAD2, ATF7IP2, ATP10A, ATP8B2, ATXN3, AUTS2, AXL, B3GNT9, B4GALNT1, BAALC, BACE2, BASP1, BATF, BCAT1, BCL2A1, BEND4, BEND6, BEST1,
BGN, BIN1, BLK, BMERB1, BMP1, BMP10, BNC2, BNIP3L, BOC, BRSK1, BTBD16, BTBD19, BTBD3, C11orf65, C12orf60, C14orf132, C19orf48P, C1orf198, C1orf216, C1QL1, C1QTNF1, C1R, C1RL, C1S, C2CD4C,
C3, C6, C6orf132, C8orf34, C9orf57, CACNA1C, CACNB3, CACNG4, CADM3, CALD1, CALHM2, CALHM5, CAMK1, CAMK2N1, CAMK2N2, CAMKK1, CAMKK2, CARD10, CARD14, CARD6, CARD8, CASTOR3P, CATSPERB, CAVIN1, CAVIN3,
CBLB, CC2D2B, CCDC171, CCDC69, CCDC92, CCHCR1, CCN4, CCN6, CCND3, CD209, CD226, CD248, CD276, CD302, CD72, CD81, CD86, CDC42EP2, CDC42EP3, CDC42EP5, CDH11, CDH5, CDK6, CDR2L, CDS1,
CECR2, CELF2, CELF6, CELSR1, CERCAM, CERS1, CERS5, CETN1, CFAP300, CFH, CFHR3, CGREF1, CHD3, CHGA, CHMP1B, CHRD, CHRM4, CHRNB4, CHST1, CHST14, CHST15, CHST3, CHST8, CLCF1, CLDN11,
CLEC11A, CLEC17A, CLEC4M, CLIC6, CLIP3, CLMP, CLN3, CLSTN3, CLVS1, CMTM3, CMTM7, CNPY4, CNRIP1, COL14A1, COL16A1, COL18A1, COL1A1, COL1A2, COL23A1, COL3A1, COL4A1, COL4A2, COL5A1, COL5A2, COL5A3,
COL6A1, COL6A2, COL6A3, COL7A1, COL8A1, COLEC12, COMMD3, COMMD3-BMI1, COMP, COPRS, CORO2B, CORO7, COX10, COX7A1, CPAMD8, CPLX1, CPT1C, CRIP1, CRIP2, CRISPLD1, CRISPLD2, CRMP1, CRTC3, CSF1, CSMD2,
CSN1S1, CSNK1G3, CSPG4, CTHRC1, CTNNA2, CTSK, CTSL, CTXN1, CXCL10, CXCL14, CYB561, CYB5D2, CYB5R3, CYBB, CYBC1, CYGB, CYP8B1, CYTH2, CYTH3, DAB2, DACT3, DBN1, DCAF1, DCHS1, DCLK2,
DCN, DDX3Y, DEFB107B, DENND2A, DENR, DEPDC7, DGKA, DHRS7, DIRAS1, DISP3, DLG4, DLX5, DMD, DNM1, DNMT1, DOC2A, DOC2B, DOK1, DPM2, DPYSL2, DPYSL3, DRAM1, DRD3, DTNA, DTX3,
DUSP13B, DZIP1, DZIP3, EBF2, EBF4, ECE1, ECEL1, EDA2R, EDDM3A, EDNRB, EEF1AKMT1, EFEMP2, EFHD2, EFS, EGFL7, EHD2, EIF2AK4, ELANE, ELF4, ELFN1, ELMO1, ELN, ELOF1, EMC4, EMID1,
EMILIN1, EMILIN2, EML6, EMP3, ENG, ENKD1, ENO2, EPB41L4A, EPS8, EPS8L1, ETHE1, EVA1B, F7, FADS3, FAM120AOS, FAM131B, FAM20C, FAM9C, FAP, FBLIM1, FBLN1, FBLN2, FBLN5, FBN1, FBXL7,
FBXO17, FBXO24, FBXW4, FCGRT, FDFT1, FECH, FER1L6, FERMT2, FES, FEZ1, FGD5, FGFR1, FHIP2B, FHL3, FILIP1, FKBP10, FLI1, FLNA, FLNC, FLYWCH2, FMNL3, FMOD, FNBP1L, FNDC4, FOS,
FOXF2, FOXL1, FOXN1, FRMPD3, FSTL1, FSTL3, FUBP3, FUOM, FXYD1, FXYD5, FYN, FZD7, GABBR1, GAL, GALNT15, GALNT17, GAREM2, GARNL3, GAS7, GASK1A, GATA4, GBGT1, GBP5, GC, GCK,
GCNT2, GCNT3, GDF11, GDI1, GDPD3, GDPD5, GFPT2, GGT5, GLI2, GLI3, GLIPR1, GLIPR2, GLIS2, GLIS3, GLP2R, GMFG, GNA12, GNAI2, GNG12, GPBAR1, GPR161, GPR162, GPR173, GPR176, GPR6,
GPSM1, GPSM3, GPX3, GRAMD1A, GRAMD2A, GRB10, GREB1L, GRIK5, GRIN2A, GRIN2D, GSN, GUCY1A1, GYPC, H2BC5, HABP4, HCLS1, HCRT, HDAC7, HDAC9, HDX, HEPACAM, HEPH, HEYL, HHIPL1, HIC1,
HK3, HM13, HMSD, HNRNPL, HOXB13, HPN, HS3ST2, HSD17B14, HSH2D, HSPA12B, HSPA1A, HSPA1B, HSPB6, HSPB7, HTR3A, HTRA3, ICAM5, ID3, IFITM2, IFITM3, IGF1, IGFBP2, IGFBP4, IGFBP7, IGSF6,
IL15RA, IL1B, IL1R1, IL21, IL23R, IL38, IL4I1, INMT, IPO8, IRAG1, IRAK3, ISLR2, ITGA11, ITGA5, ITGA7, ITGB1BP1, ITM2C, ITPR3, JAM3, JPH3, KANK2, KANK3, KBTBD13, KCND1, KCNE4,
KCNH2, KCNIP3, KCNJ8, KCNN2, KCNS1, KCNS2, KCTD10, KCTD17, KIAA0319, KIF17, KIF7, KIR2DL1, KIRREL1, KLHL29, KLRC2, KLRC3, KLRC4, KLRK1, KPNB1, KRT23, KRT86, KRTAP11-1, KRTAP23-1, KRTDAP, KSR1,
LAMA2, LAMB1, LAMP2, LARP6, LARP7, LAYN, LBH, LDLRAD3, LEAP2, LGI2, LHFPL4, LHFPL6, LHX6, LILRA6, LIMD2, LIN54, LMNB1, LMO7, LONRF1, LOX, LOXL1, LOXL3, LPAR1, LRP1, LRP3,
LRRC10, LRRC32, LRRC74A, LRRN4CL, LRTM1, LRTM3, LTBP4, LUZP1, LY86, LYG1, LYL1, MAP1A, MAP1B, MAP2K5, MAP3K12, MAP7D3, MAPK11, MAPK12, MARVELD1, MBD1, MBTPS1, MCRIP1, MCTS1, MCUB, MDC1,
MDFI, MDK, MEDAG, MEFV, MEGF6, METTL9, MFAP2, MFGE8, MFNG, MGAT1, MGP, MICALL2, MIDN, MLH1, MLLT1, MLLT11, MMP14, MMP17, MMP19, MMP2, MMP9, MNAT1, MON1B, MOXD1, MPP2,
MPRIP, MPV17, MPZL1, MRAS, MRC2, MRGPRF, MRLN, MRPL53, MRTFA, MSI2, MSRB3, MSX1, MTCL2, MTOR, MTRES1, MTSS2, MUC7, MVP, MXD1, MXRA7, MXRA8, MYADM, MYH9, MYO1A, MYO5B,
N4BP2L2, NAALADL1, NACAD, NAMPT, NAT14, NAT8, NBL1, NBPF9, NCS1, NDN, NDUFA6, NDUFA9, NENF, NES, NETO2, NF1, NFATC1, NFATC4, NGF, NGFR, NIBAN2, NID1, NIPSNAP3B, NLGN2, NLRC5,
NNMT, NOL4, NONO, NOSIP, NOVA2, NPAS2, NPR1, NPRL2, NR2F1, NRSN2, NSMF, NTNG1, NTNG2, NUBP2, NUDT11, NUMBL, NUP62, OAS1, OLFM1, OLFML3, OMP, OR2S2, OR52N1, OSBPL5, OSR1,
OSR2, P3H1, P3H3, P4HA3, PALM, PAPPA, PAPSS2, PARVB, PATJ, PAXBP1, PBX3, PCBP3, PCBP4, PCDHA4, PCDHB2, PCGF2, PCMTD1, PCOLCE, PCSK1, PDE1A, PDE2A, PDE4A, PDGFRA, PDGFRB, PDLIM4,
PDLIM7, PDPN, PDZD4, PEAR1, PGGHG, PGPEP1L, PHC2, PHETA2, PHF21B, PHF8, PHLDA3, PHLDB1, PHYHIP, PI4KA, PIEZO1, PIK3CB, PIP4K2A, PIP5K1C, PKDCC, PKIG, PKN1, PKN3, PLA2G2A, PLA2G4B, PLA2G5,
PLAT, PLAU, PLEKHA4, PLEKHG2, PLEKHO1, PLEKHO2, PLOD3, PLPP1, PLPP7, PLPPR2, PLTP, PLXND1, PMP22, PNMA2, PNMA8B, PODN, PODNL1, POGLUT2, POLE2, POLE3, POU2F2, PPIB, PPP1R11, PPP1R12C, PPP1R14A,
PPP3CB, PRAF2, PRAME, PRCD, PRDM7, PRELP, PRG4, PRICKLE2, PRKAR1A, PRKD1, PRLR, PRMT2IP, PROCR, PROS1, PRPS2, PRR16, PRR29, PRR5, PRRX2, PRXL2C, PSMB2, PTCRA, PTGER2, PTGFRN, PTGIR,
PTGIS, PTK7, PTPRS, PTTG1IP, PXDC1, PXDN, PXN, RAB11FIP3, RAB13, RAB14, RAB31, RAB32, RAB34, RAB36, RAB3IL1, RAB42, RABAC1, RAD51D, RAMP2, RANGRF, RASA3, RASIP1, RASL12, RBBP8NL, RBM18,
RBM28, RBPMS, RCN3, RECK, REDIC1, RELL2, REM1, RETN, RETREG3, REV1, REXO4, RFTN1, RFX4, RGMA, RGS10, RGS20, RGS3, RHBDF1, RHBDL3, RHOC, RIN3, RIPK3, RIPOR1, RIPOR3, RMC1,
RNF112, RNF213, RNF41, ROR2, RP9, RPP25, RPS11, RRAS, RRP12, RSPO3, RSU1, RTL5, RTL8C, RTN2, RTN4RL2, RUNDC3A, RUNX1, S100A11, S1PR2, SAMD11, SBF2, SCAPER, SCARA3, SCARF2, SCN1B,
SCN3B, SDC3, SEC16A, SEL1L2, SEMA5B, SEMA6B, SEPTIN11, SEPTIN5, SERPINF1, SERPING1, SERTAD1, SESTD1, SETD3, SEZ6L2, SF1, SFXN3, SH2D3C, SH3PXD2B, SH3RF3, SHANK1, SHANK3, SHC2, SHISA5, SHISAL1, SHQ1,
SIDT2, SIGLEC14, SIPA1, SIRT3, SIRT6, SKP2, SLC15A3, SLC16A2, SLC1A5, SLC22A31, SLC26A10P, SLC35A4, SLC37A4, SLC39A13, SLC43A3, SLC45A1, SLC49A3, SLC5A5, SLC5A7, SLC6A2, SLC9A1, SLIT3, SLPI, SMIM10, SMIM3,
SMIM8, SMPX, SNAPC2, SNED1, SNRPA, SNX29, SOAT1, SOBP, SOD3, SORBS3, SORCS2, SOX3, SPARC, SPEG, SPG11, SPIDR, SPIRE2, SPOCK1, SPON1, SPON2, SPOPL, SPRY1, SPTLC1, SRC, SRGAP2,
SRPX, SRPX2, SRRM3, SS18L1, SSBP4, SSC5D, SSH1, ST3GAL2, ST6GALNAC4, ST6GALNAC6, ST8SIA5, STAB1, STAT5A, STAT5B, STING1, STK32C, STMN3, STOML1, STON1, STPG1, SUCLA2, SULF2, SV2A, SVEP1, SYCE3,
SYDE1, SYN2, SYNE3, SYNGAP1, SYNRG, SYT11, SYTL4, TACC1, TAF3, TAFA2, TAFA5, TAGLN, TAL1, TASOR2, TAT, TBC1D1, TBC1D10B, TBXA2R, TCEAL3, TCEAL4, TCEAL9, TCF21, TCF7L1, TCF7L2, TCN2,
TEAD2, TEAD3, TEX10, TFPI, TFR2, TGFB1, TGFB1I1, TGFBR2, TGIF1, THBS2, THEMIS2, THPO, THRSP, TIE1, TIMP1, TIMP2, TIPE3, TLCD3A, TLE2, TLN1, TLNRD1, TLR4, TM6SF2, TMC1, TMED3,
TMEM121, TMEM174, TMEM176A, TMEM176B, TMEM200B, TMEM204, TMEM213, TMEM240, TMEM255B, TMEM266, TMEM59L, TMEM63B, TMEM98, TMPRSS11D, TMPRSS11F, TMSB4X, TNFRSF21, TNS2, TOP2A, TP53I11, TPBG, TPRA1, TPST1, TRABD2B, TRAM2,
TRIB2, TRIM33, TRIM46, TRIM9, TRIP6, TRMT10A, TSFM, TSHZ3, TSKU, TSPAN4, TTR, TUBB3, TUBGCP5, TWIST1, TWIST2, UBL5, UBP1, UBQLN2, UBXN11, UBXN2A, UNC79, URI1, USP11, USP35, VAMP5,
VCAN, VGLL3, VGLL4, VIM, VPS16, VSTM2L, VWA1, WASF1, WBP1L, WDFY3, WDFY4, WDR25, WDR54, WFS1, WHRN, WNT16, WSCD1, WWP2, XPNPEP2, YAE1, ZBP1, ZBTB47, ZBTB8A, ZBTB8B, ZC3H12A,
ZCCHC24, ZDHHC15, ZEB1, ZFAND3, ZFTA, ZFX, ZNF223, ZNF280A, ZNF383, ZNF385A, ZNF408, ZNF440, ZNF503, ZNF556, ZNF563, ZNF564, ZNF655, ZNF709, ZNF782, ZNF80, ZNF800, ZNF850, ZSCAN23, ZSCAN25, ZSCAN32,
ZYX, ZZEF1

Transcription factor: MEIS3 (Meis homeobox 3)
